Disease: Pulmonary Fibrosis and/or Bone Marrow Failure Syndrome, Telomere-Related, 4
Species: Homo sapiens
Database: Rat Genome Database disease ontology annotations
Identifier: DOID:9002685
Synonyms: PFBMFT4; Pulmonary Fibrosis and/or Bone Marrow Failure, Telomere-Related, 4
Parent terms: is a Pulmonary Fibrosis and/or Bone Marrow Failure Syndrome, Telomere-Related
Evidence codes: IAGP association of genotype and phenotype

Genes annotated directly (2):
- PKD1 (polycystin 1, transient receptor potential channel interacting): IAGP from ClinVar PMID:17475819
- PARN (poly(A)-specific ribonuclease): IAGP from OMIM; IAGP from ClinVar PMID:16199547; IAGP from ClinVar PMID:16281054; 5 more
